# INSM1 (INSM transcriptional repressor 1)

Organism: Homo sapiens
Source: ChEA3, ARCHS4 co-expression library
Content: the 300 genes whose expression follows the factor's most closely across public RNA-seq samples

Co-expressed genes (300):
CHGA, NKX6-3, PDX1, NHLH1, VWA5B2, GNAS, MAP6, CNIH2, CELF3, ACVR1C, ERO1B, ELAVL3, CACNA2D1, UNCX, XKR7, PHF21B, CELSR3, GPC2, GCK, PLCXD3, INA, KIF5C, DPYSL4, TUBA1A, KLHL35,
ELAVL4, EBF3, PTPRN2, TMEM179, PCSK1N, NKAIN1, SCRT1, MYT1, TAGLN3, KCNH6, PLAGL1, MANEAL, MAP1B, SCG3, CBFA2T2, TCAF1, RCOR2, FNDC5, ANXA10, BRSK2, SAMD5, STMN2, DACH1, CPE, LHX5,
FAM222A, CDKN1C, SCRT2, PCSK2, PCBP4, NCAM1, LHX2, CRMP1, TUBB2B, RAP1GAP2, CNTN2, DPYSL5, NEUROD1, TENM3, NKX6-1, IGFBPL1, BEX1, TTC3, NDN, DPYSL3, GDAP1L1, SEZ6L2, ST18, NHLH2, LHX3,
CHRNB2, DISP3, PRR36, AUTS2, GTF2IP1, RHBDL3, SSBP3, APC2, FFAR1, GPRIN1, TUBB3, EFS, RASA4, FADS2, FAM171A2, DCC, ISX, KIAA0408, NKX2-2, HEPACAM2, CDK5R2, UCHL1, TUSC3, MARCKSL1, STMN3,
POU4F3, TMEM121B, MEX3A, DDAH2, BASP1, RAB3B, CASR, MEIS2, SEPTIN3, ASIC1, PCSK1, NEFM, GDI1, SBK1, RTL5, GPR153, GNG4, RPS15AP38, SYT7, SYT13, PPP1R1A, VIL1, HADH, CELF5, ZNF618,
STMN4, PTPRN, UCN3, APLP1, FOXA2, NFASC, ONECUT2, GAP43, RUFY3, ANKRD13B, LINGO1, PCSK9, PLEKHA6, FBLL1, PAX6, TMEM178B, DTX3, ARHGAP33, CADPS, ISLR2, NOVA1, ISL1, FGF8, SYP, PAK3,
NOL4, MSANTD3-TMEFF1, ARVCF, MATCAP1, INS, SVOP, CCER2, MAGEL2, MAFA, H3-3A, TMEM169, MTCL3, MDGA1, DLL3, SHC2, BTBD3, ELAVL2, GABRB3, LSS, CTXN1, AFDN, DDR1, DRAXIN, GPR173, CAMSAP3,
CACFD1, HNRNPA1P40, SSTR2, TMEM200B, SSTR3, DMRTA2, CHD7, TOX3, ZFHX2, POU3F2, ATP2A3, CHST8, EBF2, SEZ6L, ANO8, RBFOX2, ST8SIA2, ACAP3, TMEM198, BEX2, NMNAT2, GNG3, MAGED4B, ROBO1, TPSG1,
ZNF48, TMEM63C, LHX1, RGMB, TSPAN11, ADCYAP1, CARMIL3, SCAMP5, SLC30A8, ACVR1B, GAD2, MAP2, KIF1A, SARM1, MYEF2, ACLY, KCNK16, ATCAY, TMEM200C, MIDN, CACNA1H, RIMBP2, SYT5, KIAA1549, DUSP8,
POU3F3, CASTOR3P, SMARCA4, NPIPA3, NEUROG1, HES6, HCN3, PRRT2, SIM1, KAT7, NACAD, MNX1, SOX12, PARM1, TCEAL5, MAPK8IP1, ZNF608, FZD3, ARK2C, NOVA2, CCNI, KLHDC8A, ROBO2, TMSB15A, FOXO6,
GSE1, CABP7, ZKSCAN1, FOXP4, NEO1, STX1A, NKAIN4, SLC34A3, SLC35E2B, GNAO1, MXRA7, FNBP1L, ROBO3, SOX11, GPM6A, TMPRSS6, KIRREL2, NME7, UNC13A, MTCL2, CACNB3, CACNA1A, RUNDC3A, SEC11C, CAMK2N2,
ABCC8, THSD7A, ZNF664, CERK, CDH22, EOMES, ATP9A, KALRN, BTBD17, NAT14, PBX3, LRRC55, ELFN1, SLC4A8, GDF11, PLPPR3, ZMIZ1, NAV1, CACNG4, UBE2QL1, GJD2, GAREM2, CHRNA3, NREP, EEF1A1P31
